Organism: Mus musculus
Source: MSigDB 2026.2.Mm, GO biological process

Members (488):
Aanat Abca7 Abcc8 Abcg2 Abcg5 Abl2 Abraxas1 Actr5 Adam2 Adra1b Aen Agrp Aipl1 Akt1 Akt2 Alad Aldh3a1 Ap1s2 Apbb1 Apobec1 App Aqp1 Arr3 Arrb1 Asic2
Atm Atoh7 Atp1a2 Atp1a3 Atp8a2 Atr Atxn1 Aurkb B4galt2 Babam1 Babam2 Bak1 Bard1 Bax Bbc3 Bbs10 Bcl2 Bcl2l1 Bcl3 Best1 Bhlhe40 Blm Bmf Braf Brat1
Brca1 Brca2 Brcc3 Brcc3dc Brsk1 Cabp1 Cabp2 Cabp4 Cabp5 Cacna1c Cacna1e Cacna1f Cacna2d4 Cacnb4 Casp14 Casp3 Casp7 Casp9 Cat Cbl Ccar2 Ccdc66 Cck Ccl2 Ccl7
Ccnd1 Ccnd2 Cdc25a Cdk5 Cdkn1a Cdkn2a Cdkn2d Cds2 Cep250 Cers1 Chek2 Chrd Chrnb2 Cirbp Ckap5 Clk2 Clock Cnga3 Cngb1 Cntnap2 Cntnap3 Col3a1 Col6a1 Col6a2 Col6a3
Comt Cop1 Cops9 Cpt1b Crb1 Creb1 Crebbp Crhr1 Crip1 Crtc1 Cry1 Cry2 Cryaa Cryab Ctns Cul4a Cul4b Cxcl2 Cyba Cyp2r1 D7Ertd443e Dbh Dcdc2a Dclre1c Dct
Dcun1d3 Ddb1 Ddb2 Ddhd2 Ddias Deaf1 Dhx36 Dnmt3a Drd1 Drd2 Drd3 Drd5 Dsg1a Dsg1b Dsg1c Dtl Dusp1 Dynlrb1 E2f4 Ect2 Eef1d Egfr Egr1 Ei24 Eif2ak4
Eif2s1 Elane Elk1 Ep300 Ercc1 Ercc2 Ercc3 Ercc4 Ercc5 Ercc6 Ercc8 Ext1 Eya1 Eya3 Fancd2 Fancg Fbxl21 Fbxl3 Fbxo4 Fbxw7 Fech Fignl1 Fos Foxb1 Frmpd1
Gadd45a Gata3 Gh Ghrl Gja10 Gnat1 Gnat2 Gnat3 Gnb1 Gnb3 Gnb5 Gngt1 Gpr179 Gpr52 Gpr88 Gpsm2 Gpx1 Grb2 Grin1 Grin2a Grk1 Grm6 Gtf2h5 Guca1a Guca1b
Gucy2e Gucy2f H2ac25 H2ax Hif1a Hmgcr Hmgn1 Hoxa1 Hras Hrh1 Hrh2 Hsf1 Htt Hus1 Hyal1 Hyal2 Hyal3 Id2 Idua Ifi207 Ift20 Iglon5 Il12a Il12b Inip
Ino80 Ints3 Ints7 Irx6 Itgb1 Itgb6 Ivl Jund Kars1 Kat5 Kcnc1 Kdm1a Kdm4d Kit Kmt2a Kras Krt14 Large1 Lcn10 Lcn2 Lig4 Lrit1 Lrit3 Lrp2 Lrrn4
Lzic Map2k3 Map2k6 Map2k7 Map3k20 Map3k4 Map4k3 Mapk10 Mapk11 Mapk13 Mapk14 Mapk8 Mapk9 Mbd4 Mc1r Mdm2 Mecp2 Meis2 Men1 Mettl3 Mfap4 Mme Mmp1b Mmp2 Mmp3
Mmp9 Mrnip Msh2 Msh6 mt-Nd3 Mta1 Mtch2 Mtor Myc Myo15a N4bp1 Nabp1 Nabp2 Ndrg4 Nedd4 Nek1 Net1 Neto1 Nf1 Nfatc4 Nhej1 Nipbl Nlgn3 Nlrp1a Nlrp1b
Nmu Noc2l Nog Npm1 Nps Nptn Npy Nr2f6 Nscme3l Nsmce3 Nts Nucks1 Ogg1 Opn1mw Opn1sw Opn3 Opn4 Opn5 Parp1 Paxip1 Pbk Pcare Pclaf Pcna Pcp2
Pde1b Pde6b Pde6c Pde6d Pde8b Per1 Per2 Per3 Pianp Pias1 Pierce1 Pik3r1 Plk3 Pln Pmaip1 Pml Pnp Polb Pold1 Pold3 Polh Poli Polk Pparg Ppid
Ppp1ca Ppp1cb Ppp1cc Ppp1r1b Prap1 Prcd Primpol Prkaa1 Prkcd Prkdc Prph2 Ptprc Ptprk Rad1 Rad18 Rad51 Rad51ap1 Rad54b Rad54l Rad9a Rad9b Rag1 Rbl2 Rbm4 Rbm4b
Rbp4 Rbx1 Rcvrn Rdh13 Reep6 Rela Rev1 Rfwd3 Rgr Rgs14 Rgs9 Rgs9bp Rhbdd1 Rhno1 Rho Rhob Ric8a Rnf168 Rnf4 Rnf8 Ro60 Rom1 Rp1 Rpain Rpe65
Rpgr Rpl26 Rrh Ruvbl2 Scn11a Sct Sde2 Sdf4 Sema5a Sema5b Sfrp1 Sfrp2 Sgk1 Sik1 Sirt1 Sirt6 Slc1a2 Slc1a3 Slc24a1 Slc24a2 Slc24a4 Slc4a10 Slc7a11 Smad3 Smc1a
Smpd1 Snai2 Sod2 Spidr Sprtn Star Stk11 Swi5 Syngap1 Synpo Tafa2 Tanc1 Tank Tgfb1 Ticrr Tigar Timp1 Tipin Tlk2 Tmem109 Tmem161a Tnf Tnks1bp1 Top1 Topbp1
Trex1 Triap1 Trim32 Trp53 Trp53bp2 Trp53i13 Trp53inp1 Trpm1 Tspyl5 Ttc36 Tuba1a Tulp1 Txn1 Tyr Uaca Ube2a Ube2b Ube4b Uimc1 Usf1 Usp1 Usp2 Usp28 Uvssa Wrn
Xpa Xpc Xrcc2 Xrcc4 Xrcc5 Xrcc6 Xrra1 Yap1 Yy1 Zbtb1 Zmpste24 Zranb3 Zzef1

Set: GOBP_RESPONSE_TO_RADIATION
response to radiation
Exact source: GO:0009314
